microRNA set: GO0006979 response to oxidative stress
Species: Rattus norvegicus
Database: miEAA, miRWalk GO mature

microRNAs (23):
rno-let-7a-5p, rno-let-7d-5p, rno-let-7e, rno-let-7e-5p, rno-miR-1-3p, rno-miR-125a-5p, rno-miR-132-3p, rno-miR-145-5p, rno-miR-15b-5p, rno-miR-16-5p, rno-miR-21-5p, rno-miR-290, rno-miR-292-5p, rno-miR-29b-3p, rno-miR-30a-5p, rno-miR-30b-5p, rno-miR-30c-5p, rno-miR-30d-5p, rno-miR-30e-5p, rno-miR-338-3p, rno-miR-494-3p, rno-miR-664-3p, rno-miR-7a-5p
